Organism: Homo sapiens
Source: Harmonizome dataset PFOCR Pathway Figure Associations 2023
Set type: pathway

Genes (11):
CDK4, KLHL27, PDK1, SMG1, PINK1, FOS, FER, RET, CDC25C, CDK2, JUN

Gene list: PMC2581798__F3
Information flow through the JNK network (Pathway Figure Optical Character Recognition, )
Study: PMC2581798
Link: https://pfocr.wikipathways.org/figures/PMC2581798__F3.html
